Organism: Sus scrofa
Source: Gene Ontology annotations
Aspect: biological process
Evidence codes: IEA electronic annotation; ISS sequence or structural similarity

Genes annotated directly (1):
- VDAC3 (voltage dependent anion channel 3): involved in, ISS

Genes annotated directly: involved in, IEA (5):
ARMC12, CFAP58, CFAP65, GK2, TBC1D21

GO term: sperm mitochondrial sheath assembly
The assembly and organization of the sperm mitochondrial sheath, the tightly packed helical sheath of ATP-producing mitochondria restricted to the midpiece of the sperm flagellum.
Identifier: GO:0120317
Parent terms: is a cellular component assembly; part of sperm flagellum assembly
